# RALTITREXED

Organism: Homo sapiens
Source: DGIdb

Targets (7):
- ALB (albumin): NCI
- BCL2 (BCL2 apoptosis regulator): NCI
- CDK2 (cyclin dependent kinase 2): NCI
- CDKN1B (cyclin dependent kinase inhibitor 1B): NCI
- DHFR (dihydrofolate reductase): NCI
- SLC19A1 (solute carrier family 19 member 1): DTC, PharmGKB
- TYMS (thymidylate synthetase): inhibitor; ChEMBL, GuideToPharmacology, PharmGKB, TEND, TdgClinicalTrial
